Disease: cholecystolithiasis
Species: Danio rerio
Database: Alliance of Genome Resources disease annotations
Description: Presence or formation of GALLSTONES in the GALLBLADDER.
Identifier: DOID:11151
Parent terms: is a cholelithiasis
Child terms with annotated genes: Gallstones (2)
Evidence codes: IEA electronic annotation

Associated genes (9):
- ugt1a7 (UDP glucuronosyltransferase 1 family, polypeptide A7): implicated via orthology, IEA based on UGT1A1 (Hsa)
- ugt1b7 (UDP glucuronosyltransferase 1 family, polypeptide B7): implicated via orthology, IEA based on UGT1A1 (Hsa)
- ugt1a4 (UDP glucuronosyltransferase 1 family, polypeptide A4): implicated via orthology, IEA based on UGT1A1 (Hsa)
- ugt1b4 (UDP glucuronosyltransferase 1 family, polypeptide B4): implicated via orthology, IEA based on UGT1A1 (Hsa)
- ugt1b2 (UDP glucuronosyltransferase 1 family, polypeptide B2): implicated via orthology, IEA based on UGT1A1 (Hsa)
- ugt1b1 (UDP glucuronosyltransferase 1 family, polypeptide B1): implicated via orthology, IEA based on UGT1A1 (Hsa)
- ugt1b3 (UDP glucuronosyltransferase 1 family, polypeptide B3): implicated via orthology, IEA based on UGT1A1 (Hsa)
- ugt1b5 (UDP glucuronosyltransferase 1 family, polypeptide B5): implicated via orthology, IEA based on UGT1A1 (Hsa)
- ugt1a5 (UDP glucuronosyltransferase 1 family, polypeptide A5): implicated via orthology, IEA based on UGT1A1 (Hsa)

Further genes annotated to more specific terms (2):
- pot1 (protection of telomeres 1 homolog)
- abcb4 (ATP binding cassette subfamily B member 4)
